# MP_ABNORMAL_HEMOGLOBIN

Organism: Mus musculus
Source: MSigDB 2026.2.Mm, Mammalian Phenotype Ontology

defects in the levels or the function of the oxygen-carrying protein of erythrocytes

Members (980):
4921509C19Rik, 4930444P10Rik, 4931422A03Rik, 5730455P16Rik, A1cf, Aadacl4, Abca4, Abca6, Abcb10, Abcb4, Abcc2, Abcg5, Abcg8, Ackr3, Acsf2, Actl6a, Actr8, Acy3, Adamts18, Adcy3, Add1, Add2, Adgrf5, Adgrl4, Adig,
Adipor1, Adora1, Adora2a, Afdn, Afm, Afmid, Agfg2, Agpat1, Agtr1a, Ahrr, Ahsp, Aicda, Aldh3a2, Aldh9a1, Ampd2, Anapc7, Angel1, Ank1, Ankrd13c, Ano4, Antxr2, Ap2a1, Ap2a2, Ap4e1, Appl2,
Arap1, Arfgef1, Arhgap21, Arhgap22, Arhgap25, Arhgap30, Arhgef1, Arhgef4, Arid3a, Arpc1b, Arpc2, Arrb1, Arrdc5, Asah1, Asb10, Asns, Aspg, Asxl1, Asxl2, Atg16l1, Atl2, Atn1, Atosb, Atp11b, Atp11c,
Atp13a3, Atp2b4, Atp4a, Atp5mg, Atp5mk, Atp6v0d1, Atp6v1b2, Atp8a1, Atp8b1, Atpaf1, Atrn, B230219D22Rik, B4galt1, Bag1, Baz1a, Bbs5, BC049715, Bcl11a, Bcl2l11, Bcl2l15, Bcorl1, Bdh2, Bex6, Bhlhe40, Bhmt,
Bicra, Bicral, Bin2, Blvra, Bmp6, Bnip2, Bola1, Bola2, Bpgm, Brat1, Brd2, Bscl2, Btf3, Btg1, Btg2, C1ql4, C1qtnf7, C2cd4b, C2cd5, C3, C9orf72, Camsap3, Cap2, Carhsp1, Cav1,
Cavin3, Ccdc183, Ccdc50, Ccdc51, Ccdc57, Ccdc66, Ccl26, Ccnt1, Cct3, Cd47, Cd59b, Cdc42, Cdh23, Cdk12, Cdk2ap2, Cdk5rap2, Cdk6, Cdkl1, Cdsn, Ceacam5, Cep290, Cert1, Cfb, Cfh, Chd1,
Chd2, Chd7, Chic1, Chn1, Chordc1, Chp1, Chsy1, Ciapin1, Cibar1, Ckb, Clcc1, Clcnkb, Cldn12, Cldn13, Clec10a, Clec1b, Clpp, Clptm1, Cnppd1, Cog6, Col4a1, Col4a2, Col4a3, Col4a5, Commd9,
Comt, Copg1, Cops4, Coq8b, Coro1c, Cp, Cplx4, Cpox, Cpq, Crabp2, Cript, Crlf3, Csnk1g1, Csnk1g3, Ctsa, Ctsm, Cttnbp2nl, Cubn, Cxcr2, Cyb561, Cyp19a1, Cyp1a1, Cyp2c23, Daam2, Dbnl,
Dcaf10, Dcaf15, Ddc, Ddias, Ddost, Ddx46, Ddx6, Deup1, Dhfr, Dhps, Dhx15, Dhx40, Diaph3, Disc1, Dkc1, Dkk1, Dkk3, Dlk1, Dmd, Dnaja4, Dnajc10, Dnajc13, Dnajc7, Dnajc8, Dnase1l2,
Dnm2, Dnmt3l, Dock10, Dock6, Dock9, Dop1a, Dph6, Dpp8, Dpy19l3, Dtx3, Dtx3l, Duoxa2, Dusp16, Dusp3, Dynlt4, E2f6, Ebna1bp2, Ecrg4, Efcc1, Egfem1, Egln1, Ehd1, Ehf, Eif2ak1, Eif2b2,
Eif2b3, Eif2b5, Elavl1, Elmo1, Elmod1, Elmod2, Emcn, Eml1, Eml2, Enam, Epas1, Epb41, Epb41l4a, Epb42, Epn3, Epor, Eps15, Eps15l1, Eps8l2, Ercc2, Ercc3, Ercc5, Erfe, Esd, Espn,
Esrra, Exd1, Exoc6, Exosc8, Ezh2, Fabp7, Fam135a, Fam163a, Fam221a, Fam53b, Fancd2, Fbxo10, Fbxo11, Fbxo36, Fbxo7, Fcer1g, Fcho2, Fdx2, Fech, Fes, Fgfrl1, Fhip1a, Fibp, Fkbp10, Fkbp6,
Fmo1, Fnbp1, Foxn2, Foxo3, Foxp3, Fpr3, Fras1, Fryl, Fuom, Fyttd1, G6pdx, Gabarapl2, Gabpb2, Gabrg1, Gak, Gapdh, Gas7, Gatm, Gba1, Gcgr, Gck, Gcsh, Gdf11, Ggct, Ghrhr,
Gigyf2, Gimap5, Gimap6, Gipc3, Glyr1, Gmds, Gna11, Gnao1, Gnb2, Gnl1, Gnptg, Golga3, Golga5, Golt1a, Gpalpp1, Gpatch4, Gpc4, Gpi1, Gpnmb, Gpr142, Gpr146, Gpr15, Gpr22, Gprc5c, Gprc6a,
Gramd1c, Gramd2b, Gria1, Gsdma3, Gsdme, Gsto1, Gt(ROSA)26Sor, Gtpbp10, Gtpbp4, Gulo, Gypc, H1f10, H2-M5, H4c16, Hba-a1, Hba-x, Hbb-bh2, Hbq1a, Hbs1l, Hcfc1, Hcfc2, Hdac1, Hddc2, Heg1, Hemgn,
Heph, Hint1, Hjv, Hk1, Hmbox1, Hmbs, Hmcn2, Hmgb3, Hmox1, Hnrnph1, Hook2, Hoxb4, Hprt1, Hpse, Hs3st3b1, Hsd17b1, Hsf2bp, Hspb1, Hyal2, Hycc1, Idh2, Ikzf1, Il10, Il10rb, Il12rb1,
Il1a, Il2, Il24, Il2ra, Il6st, Insig1, Insr, Ints3, Ints8, Ints9, Ipo8, Iqcj, Irag1, Ireb2, Irf8, Irgm1, Itch, Itfg2, Itga8, Itgam, Itgb3, Itgb3bp, Jak1, Jmjd4, Jup,
Kat14, Kat2b, Katnal1, Kbtbd8, Kcnb1, Kcne2, Kcnh3, Kcnj11, Kcnn4, Kctd1, Kctd11, Kctd3, Kctd9, Keg1, Kel, Kif1b, Kit, Kitl, Klf1, Klf13, Klf14, Klf16, Klf3, Klhl18, Klhl3,
Klk5, Kmt2a, Kmt2b, Kmt2d, Kmt2e, Knstrn, Kprp, Krt17, Krt32, Lama4, Laptm5, Larp4b, Lats1, Lbr, Lca5l, Lclat1, Lcn2, Ldha, Lepr, Lgmn, Lmbrd1, Lmnb1, Lmo2, Lmod3, Lpin2,
Lrfn2, Lrfn5, Lrp11, Lrpprc, Lsm11, Lsm14a, Lsm14b, Ltbp1, Ltbp3, Lyn, Lyst, Macrod2, Magix, Man2a1, Maneal, Mapk15, Marchf2, Marchf8, Mb, Mbd1, Mccc2, Mcm3, Mcmbp, Med10, Mettl16,
Mettl5, Mfsd2b, Mgat4b, Mgme1, Mgrn1, Mical3, Micu1, Miga2, Mindy1, Mir144, Mir146, Mir451a, Mki67, Mkrn2, Mlx, Mmaa, Mmp11, Mocos, Mon1b, Morc3, Mospd1, Mpl, Mpp1, Mpv17, Mrpl3,
Mrps18c, Mrps22, Msn, Mst1, Mtmr3, Mtor, Mtus1, Mybbp1a, Myct1, Myh1, Myl12b, Mylip, Myo1c, Myo1e, Mysm1, Mzb1, Naaa, Nadk2, Naxe, Ncoa3, Ndufs7, Ndufv1, Necap2, Nefh, Nell1,
Nemp1, Nexmif, Nfe2, Nfe2l2, Nfkb1, Nfx1, Nherf2, Nhlh2, Nipal2, Nkg7, Nmnat3, Nmt1, Npepps, Npr3, Nptn, Nr0b1, Nr2c1, Nr2c2, Nsf, Nsmf, Nsun2, Nsun5, Nt5c1b, Ntaq1, Nufip2,
Nutm1, Nxn, Ogdh, Olah, Oprl1, Osbp, Osbpl6, Osm, Ostm1, Otoa, Ovol1, Pabpc1l, Pacsin2, Padi4, Paip1, Pak2, Pan3, Panx1, Pate2, Pate4, Pbx4, Pcdh18, Pcdhb10, Pde1b, Pde4dip,
Pdgfb, Pdgfrl, Peds1, Pepd, Pex3, Pex6, Pfdn6, Pgc, Phf20l1, Phf8, Phkg2, Picalm, Piezo1, Pigc, Pik3c2a, Pik3cb, Pim1, Pitpnm1, Pklr, Pkn1, Pla2g4e, Plaat3, Plbd2, Plcl2, Pld3,
Plekha5, Plekhf2, Plekhm2, Plpp3, Pls3, Plxna2, Pnpt1, Podxl, Pofut4, Polg, Ppat, Ppia, Ppie, Ppil6, Ppp1cc, Ppp1r15a, Ppp1r15b, Ppp2r2b, Ppp2r5c, Ppp5c, Ppp6r1, Prdx1, Prdx2, Prf1, Prg4,
Prkaa1, Prkab1, Prkag1, Prkd1, Prkdc, Prkg1, Prmt9, Prom2, Prpf39, Prpf40a, Prpf6, Prss8, Psen2, Psg16, Ptcd3, Ptch2, Ptges2, Ptgis, Ptpn2, Ptpra, Ptprz1, Pus1, Pxk, Pxylp1, Pycr2,
Pygm, Qrich1, Qsox2, R3hcc1l, Rab10, Rab11a, Rab11b, Rab11fip2, Rab2a, Rab36, Rab3gap1, Rab3il1, Rab3ip, Rab40b, Rab40c, Rab43, Rab5a, Rabggta, Rac1, Rad18, Rai14, Rai2, Rasa1, Rasa3, Rasgrp3,
Rbm22, Rbm38, Rbp4, Rd3, Rdx, Rec8, Relch, Retnlg, Retreg3, Rev3l, Rfc1, Rft1, Rhag, Rhbdf1, Rhbdf2, Rhbdl2, Rhd, Rhpn1, Ric1, Rimklb, Ripply3, Rlim, Rln3, Rnaseh2a, Rnf10,
Rnf123, Rnf13, Rnf168, Rnf214, Rnf24, Rnf43, Rpa1, Rpl5, Rprd1b, Rpsa, Rrad, Rrbp1, Rreb1, Rrm2b, Runx1, Rusc1, Rxfp2, Sap30, Sar1b, Sarnp, Scfd1, Scn2a, Sdhb, Selenbp1, Senp1,
Sepsecs, Septin14, Serpinf1, Sesn1, Setd6, Sf3b1, Sgms1, Sgpl1, Shld1, Shprh, Sik3, Sim1, Sin3b, Sirt6, Skic3, Skida1, Slbp, Slc11a2, Slc20a1, Slc25a37, Slc29a1, Slc29a3, Slc2a2, Slc30a8, Slc38a10,
Slc38a2, Slc38a4, Slc40a1, Slc4a1, Slc4a10, Slc4a4, Slc6a14, Slc6a2, Slc6a20b, Slc6a5, Slc6a6, Slc7a1, Slc9a5, Slco5a1, Slfn14, Smap1, Smarcal1, Smarce1, Smc3, Smg9, Snai2, Snrnp40, Snx27, Snx8, Sod1,
Son, Sox13, Sox18, Sparc, Spink12, Spns2, Spo11, Spp1, Spring1, Spta1, Sptb, Sqstm1, Stard13, Stat1, Stau2, Steap3, Stk16, Stk35, Stk38, Stmn3, Stox2, Stra6l, Strn4, Stt3b, Stx17,
Stx2, Stx7, Supt4a, Susd1, Svep1, Svop, Syn3, Synpo2, Sytl1, Tal1, Tas2r102, Tat, Tbc1d9b, Tbx22, Tcim, Tdp1, Tenm1, Tent5c, Tet2, Tex2, Tex21, Tex261, Tfeb, Tfr2, Tfrc,
Thap11, Thoc1, Thoc7, Thra, Thrb, Thsd1, Tiparp, Tlcd5, Tlk1, Tlr4, Tm2d1, Tm9sf2, Tmcc2, Tmem129, Tmem14c, Tmem237, Tmem256, Tmem72, Tmem79, Tmem94, Tmem97, Tmod2, Tmprss15, Tmprss6, Tnip1,
Tomm22, Tomm40, Tpcn1, Tpi1, Tppp, Trank1, Trappc10, Trappc2l, Trappc9, Trem6l, Trf, Trim10, Trim66, Trim8, Trip13, Trmt2a, Trnt1, Trp53bp2, Trpc2, Tsc22d2, Tspan18, Tspo2, Ttc12, Ttc39a, Ttc7,
Ttyh3, Tubal3, Txlna, Txndc11, Txnl1, Tyw1, Ubac1, Ube2d1, Ube2i, Ube2j2, Ubl7, Ubn2, Ubr7, Uck2, Uckl1, Ulk1, Umodl1, Unk, Usp1, Usp11, Usp12, Usp19, Usp21, Usp22, Usp24,
Usp32, Usp33, Usp37, Usp54, Vangl1, Vegfb, Vhl, Vkorc1l1, Vsig4, Vwf, Wars1, Washc5, Wdr33, Wdr38, Wdr41, Wdr45, Wdr47, Wdr59, Wee1, Wnt6, Wwtr1, Xbp1, Xk, Xrcc5, Ydjc,
Zbtb21, Zc3h11a, Zc3h12a, Zc3h12b, Zc3h13, Zc3h7a, Zcchc2, Zfp106, Zfp13, Zfp174, Zfp275, Zfp276, Zfp280d, Zfp326, Zfp36l2, Zfp536, Zfp574, Zfp641, Zfp644, Zfp689, Zfp7, Zfp729b, Zfp950, Zfpm1, Zfyve26,
Zmynd8, Zswim1, Zswim6, Zwilch, Zzef1

Exact source: MP:0001588
